Disease: intellectual developmental disorder, autosomal dominant 55, with seizures
Species: Homo sapiens
Database: GenCC gene-disease validity submissions
Identifier: MONDO:0030921

Genes (1):
- NUS1 (NUS1 dehydrodolichyl diphosphate synthase subunit): definitive (autosomal dominant, Ambry Genetics); strong (autosomal dominant, Labcorp Genetics (formerly Invitae)) PMID:25066056 PMID:29100083; strong (autosomal dominant, G2P) PMID:29100083
